GO term: regulation of oligodendrocyte progenitor proliferation
Species: Mus musculus
Database: Gene Ontology annotations
Description: Any process that modulates the frequency, rate or extent of oligodendrocyte progenitor proliferation.
Identifier: GO:0070445
Synonyms: regulation of oligodendrocyte precursor proliferation
Parent terms: is a regulation of neural precursor cell proliferation
Regulates: regulates oligodendrocyte progenitor proliferation
Child terms with annotated genes: negative regulation of oligodendrocyte progenitor proliferation (4); positive regulation of oligodendrocyte progenitor proliferation (6)
Aspect: biological process
Evidence codes: IGI genetic interaction; IMP mutant phenotype; ISO sequence orthology

Genes annotated directly (5):
- Adcyap1 (adenylate cyclase activating polypeptide 1): involved in, ISO
- Ptprz1 (protein tyrosine phosphatase receptor type Z, polypeptide 1): involved in, IMP PMID:21969550
- Afdn (afadin, adherens junction formation factor): acts upstream of or within, IGI with Emx1 PMID:25100583
- Cdh2 (cadherin 2): acts upstream of or within, IGI with Emx1 PMID:25100583
- Emx1 (empty spiracles homeobox 1): acts upstream of or within, IGI with Afdn PMID:25100583; IGI with Cdh2 PMID:25100583

Further genes annotated to more specific terms (10):
- Cntf (ciliary neurotrophic factor)
- Lrp2 (low density lipoprotein receptor-related protein 2)
- Cntfr (ciliary neurotrophic factor receptor)
- Gdpd2 (glycerophosphodiester phosphodiesterase domain containing 2)
- Shh (sonic hedgehog signaling molecule)
- Sirt2 (sirtuin 2)
- Nog (noggin)
- Lyn (Lyn proto-oncogene, Src family tyrosine kinase)
- Trf (transferrin)
- Gjc2 (gap junction protein, gamma 2)
